Transcription factor: DBP (D-box binding PAR bZIP transcription factor)
Species: Homo sapiens
Database: ChEA3 tissue library, skin
Content: genes co-expressed with the factor in samples of this tissue

Co-expressed genes (300):
NPM1P14, SCAND3, HBG1, C19orf48P, AHSP, AC104389.1, NDUFS7, HBZ, RTL1, UST, KRTAP20-2, BLTP3A, TMEM107, CTD-3222D19.2, TRO, RAB28P1, C2CD4B, DUX4L47, IL32, RP11-15H20.2, HLA-DRB2, GSTA7P, MMP23B, RPL21, RP11-109L13.5,
SCUBE2, H2BP2, SMR3B, U91328.2, AC069368.3, AC004386.4, RP11-211G3.2, SLC7A10, RP11-540D14.8, AD000671.6, TGM6, DUSP15, PHOSPHO1, HBM, CTD-3105H18.16, RBM14-RBM4, CTD-2006C1.13, H2BC15, NEK8, CYB5D2, TMEM95, CTAGE14P, C12orf57, PMS2P7, RP1-273P12.1,
NUCLEOLINP2, UBAP2, CSKMT, SETP5, CAMK2B, RAP2CP1, SDR42E2, RABGGTB, SHF, NKD1, AC003002.4, RP11-989E6.11, FSD2, CYP2T3P, PROCA1, GYPA, RBMX, CLDND2, SNHG33, DEFA3, NYX, KDM4E, RP11-701H24.9, ALAS2, MAGED4,
RP11-468E2.6, NUTM2HP, HEPACAM, CDC5L, MATN1, AC130360.8, MS4A3, GLYATL3, CGA, NOP58, SEPTIN7P9, HBA1, HES7, RP11-533F5.2, SUGP1, KRT36, TMC5, H4C16, SLC25A6P4, SNHG32, GBP1P1, COX7C, RANBP1, RPL23A, GNL3,
ALB, PXT1, C19orf44, AGTR2, TEX22, H2BC18, AC004980.7, MAPK9, ABCB5, MTHFD2P1, H4C5, RP11-154D6.2, CTD-3092A11.1, CELF4, KMT5C, H3C6, CCAR1, C19orf67, ANGPTL8, MRPL55, LNP1, ALG14, DEFA4, RP11-549B18.3, RP11-126O22.8,
RP11-440J4.2, CH17-270A2.2, BRAT1, ZNF628, RP11-566F5.1, TNFSF13B, ZBED8, AC104389.2, NUDT19P3, H2AC17, DLX3, AFMID, RHD, ZNF75A, CCDC162P, RP11-613E4.4, DLX6, RETN, ADAMTS18, H3-7, EPM2A, LMO3, TMEM185AP1, CTBP2P2, ZNF414,
SLU7, CH17-140K24.8, ZNF324B, ZNF688, DNAJB12, LRRC37A3, TRIM13, ARHGAP11B, C4BPAP2, GUCY2D, RPL7P9, H2BC8, C10orf62, RP11-358L22.2, RP11-628J14.1, CTD-2554C21.1, SFI1, ARMH4, CDKL1, SIAE, PHB1P1, TRIM72, PGBD4, MMACHC, RSRP1,
C14orf180, RP5-1121H13.1, RHOF, NOTCH4, SLC26A7, HBQ1, C9orf78, STAB2, ZNF566, EFR3B, CD3G, ING1, LILRA5, ASTL, GDF9, SLC25A48, MIR9-1HG, TTC33, C19orf73, AL358852.1, GPR35, DLK1, RP11-119H12.4, H3C10, ADCY9,
LGALS12, CDC42SE1, H2BC7, SYT12, RP1-203P18.1, C16orf54, DAW1, CACNA1A, EMX2, RPS2P45, PGLYRP1, C11orf91, TMUB2, NIFKP4, DKC1, SYCP3, SUZ12P1, POU2F3, CELF5, GRIA4, H4C8, RP11-451G4.2, SHISA6, HBE1, MYO3B,
CSF2RA, KLHL35, ANKS4B, AC002429.5, LRRTM1, UBTFL11, SERAC1, LRRC17, HPGDS, CCDC90B, PCK1, H2BC6, RP1-34B20.21, DNAJB5P1, PXDNL, PMS2P2, PCNX2, ZNF333, AICDA, DPP6, ZNF66, AC008686.1, SGCG, PRR3, COG8,
H4C15, H2AC12, KLLN, MYO1H, SCUBE1, SAMD13, ETF1P3, TBR1, KRTAP15-1, RP11-431K24.2, CHST5, MARVELD2, ZIC4, BCDIN3D, ADRB1, RP11-345J4.3, IL6STP1, RIPPLY3, CYP2A13, MTND4LP30, CCT6B, GPR85, FAM110D, EIF4A2P4, AC091493.1,
IL17B, WRAP53, RP11-700P18.1, NOP56, PCDHGB6, SP7, FAAP24, SMIM11B, OPRK1, BCRP1, ANKRD33, FZD4, USF1, CCNDBP1, H2AC11, AGPAT4, HIF3A, U2AF1L4, SLC22A12, GDPGP1, HOOK2, IGLVVI-22-1, RP11-677O4.5, PCDHB11, IGHD2OR15-2A
